Gene list: vacuolar transport (GO:0007034)
Species: Caenorhabditis elegans
Database: WormEnrichr library Coexpression Predicted GO Biological Process 2018
Set type: genes predicted for the term from their co-expression with genes already linked to it

Genes (176):
aap-1, aars-1, abi-1, acl-11, acl-2, aka-1, alfa-1, algn-8, aman-2, apc-17, app-1, arx-4, atg-3, atl-1, atx-3, C16A11.2, C17G10.1, C47E12.2, catp-6, cdc-7, cec-10, ced-5, ced-7, cep-1, chin-1,
clk-2, cogc-2, cogc-3, cogc-6, coq-2, coq-5, daf-41, ddb-1, depd-5, dhc-1, dhhc-3, dhod-1, dis-3, disl-2, eat-3, ego-1, ehbp-1, eif-2Bdelta, eipr-1, elpc-1, emb-30, erl-1, exo-1, exos-3, F25B4.7,
F25G6.9, F45G2.9, F52C12.2, F52C6.3, fars-2, fbxl-3, fdps-1, fem-3, gex-3, gly-13, gop-1, gro-1, gtf-2H4, him-1, him-6, hipr-1, hmgr-1, hmgs-1, hut-1, ikke-1, ima-2, imp-3, ints-1, ints-2, ipla-1,
K10C3.5, lars-2, letm-1, lpd-3, madf-8, mcat-1, met-2, mlst-8, moc-3, mogs-1, mre-11, mrpl-24, mrpl-51, mrps-15, msh-5, msh-6, mtg-1, mtm-1, mtm-6, mtrf-1L, mut-14, mut-7, nfx-1, nish-1, nmrk-1,
nol-16, nos-1, npp-14, npp-6, nsun-5, ocrl-1, orc-1, oxy-4, pars-1, pelo-1, phka-1, pigo-1, pms-2, polq-1, ppk-3, pro-1, puf-8, R05D3.12, rabs-5, ran-5, rde-1, rha-2, rheb-1, rme-8, rpc-25,
rrf-3, rtel-1, sand-1, sart-3, sec-10, seld-1, sir-2.4, slc-36.1, smg-8, smgl-1, sqv-6, swah-1, syx-17, syx-18, T05H10.1, taf-11.3, tag-296, tbc-9, tbcd-1, tbck-1, tin-44, toe-1, top-3A, tra-2, trpp-10,
trpp-4, trr-1, tufm-2, ubh-4, usp-46, vacl-14, vars-1, vha-7, vms-1, vps-11, vps-16, vps-18, vps-26, vps-35, vps-51, wrn-1, xpa-1, Y45F10D.7, Y48B6A.13, Y53C12B.1, Y53G8AR.5, Y53G8AR.8, Y54E10A.11, ZK973.1, zyg-11,
zyg-9
